GO term: female gonad development
Species: Danio rerio
Database: Gene Ontology annotations
Description: The process whose specific outcome is the progression of the female gonad over time, from its formation to the mature structure.
Identifier: GO:0008585
Parent terms: is a gonad development; part of development of primary female sexual characteristics
Child terms with annotated genes: ovarian follicle development (2)
Aspect: biological process
Evidence codes: IBA biological aspect of ancestor; IGI genetic interaction; IMP mutant phenotype

Genes annotated directly (6):
- lhb (luteinizing hormone subunit beta): acts upstream of or within, IGI with fshb PMID:26452104
- ythdf2 (YTH N6-methyladenosine RNA binding protein F2): acts upstream of or within, IGI with ZFIN:ZDB-GENO-231005-13 PMID:33378672
- fshb (follicle stimulating hormone subunit beta): acts upstream of or within, IGI with lhb PMID:26452104; IMP PMID:26452104
- cyp19a1a (cytochrome P450 family 19 subfamily A member 1a): acts upstream of or within, IMP PMID:27876832; IMP PMID:32001440 | involved in, IBA
- cyp19a1b (cytochrome P450 family 19 subfamily A member 1b): involved in, IBA
- brca2 (BRCA2 DNA repair associated): acts upstream of or within, IMP PMID:20974951

Further genes annotated to more specific terms (1):
pla2g4aa
